normal protein localization to plasma membrane during iron starvation
Schizosaccharomyces pombe, PomBase single-locus phenotype annotations

A cell phenotype observed in the vegetative growth phase of the life cycle in which the localization of a protein to the plasma membrane is normal (i.e. indistinguishable from wild type) when the cell is subject to iron ion starvation.

Identifier: FYPO:0006888
Synonyms: normal protein localisation to plasma membrane during iron starvation; normal protein localization to plasma membrane during iron ion starvation; normal protein localization to plasma membrane during iron starvation during vegetative growth
Parent terms: is a normal protein localization to plasma membrane

Genes whose perturbation gives this phenotype (1):
- str3 (siderophore-Fe(3+) transporter Str3): str3-Y530A,Y534A,S552A,Y557A (amino_acid_mutation, Not assayed or wild type, cell growth assay) PMID:29549126
